spermatogenic failure 30
Xenopus laevis, Alliance of Genome Resources disease annotations

A spermatogenic failure characterized by nonobstructive azoospermia or cryptozoospermia that has material basis in homozygous or compound heterozygous mutation in the TDRD9 gene on chromosome 14q32.33.

Identifier: DOID:0111913
Synonyms: SPGF30; TDRD9-RELATED CONDITION
Parent terms: is a autosomal recessive disease; is a spermatogenic failure
Evidence codes: IEA electronic annotation

Associated genes (2):
- tdrd9.L (tudor domain containing 9 L homeolog): implicated via orthology, IEA based on TDRD9 (Hsa)
- tdrd9.S (tudor domain containing 9 S homeolog): implicated via orthology, IEA based on TDRD9 (Hsa)
